# NON RARE IN EUROPE: Crohn disease ORPHA:206

Organism: Homo sapiens
Source: Enrichr library Orphanet Augmented 2021
Set type: genes associated with a disease
Resource: http://www.orphadata.org/

Genes (108):
- ALOX5AP (arachidonate 5-lipoxygenase activating protein)
- APOBEC3G (apolipoprotein B mRNA editing enzyme catalytic subunit 3G)
- APOBR (apolipoprotein B receptor)
- ARHGAP25 (Rho GTPase activating protein 25)
- ARHGAP30 (Rho GTPase activating protein 30)
- ARHGAP9 (Rho GTPase activating protein 9)
- ATG16L1 (autophagy related 16 like 1)
- BATF (basic leucine zipper ATF-like transcription factor)
- BCL2A1 (BCL2 related protein A1)
- BIN2 (bridging integrator 2)
- C16orf54 (chromosome 16 open reading frame 54)
- CASP8 (caspase 8)
- CCL4 (C-C motif chemokine ligand 4)
- CCL5 (C-C motif chemokine ligand 5)
- CCR7 (C-C motif chemokine receptor 7)
- CD244 (CD244 molecule)
- CD300A (CD300a molecule)
- CD37 (CD37 molecule)
- CD48 (CD48 molecule)
- CD52 (CD52 molecule)
- CD53 (CD53 molecule)
- CD84 (CD84 molecule)
- CLECL1 (C-type lectin like 1)
- CST7 (cystatin F)
- CTSS (cathepsin S)
- CXorf65 (chromosome X open reading frame 65)
- CYTH4 (cytohesin 4)
- CYTIP (cytohesin 1 interacting protein)
- DAPP1 (dual adaptor of phosphotyrosine and 3-phosphoinositides 1)
- DOCK8 (dedicator of cytokinesis 8)
- DOK2 (docking protein 2)
- DPEP2 (dipeptidase 2)
- EVI2B (ecotropic viral integration site 2B)
- FGR (FGR proto-oncogene, Src family tyrosine kinase)
- GBP5 (guanylate binding protein 5)
- GIMAP2 (GTPase, IMAP family member 2)
- GMFG (glia maturation factor gamma)
- GPR132 (G protein-coupled receptor 132)
- GPR183 (G protein-coupled receptor 183)
- GPR65 (G protein-coupled receptor 65)
- HCLS1 (hematopoietic cell-specific Lyn substrate 1)
- HCST (hematopoietic cell signal transducer)
- HSH2D (hematopoietic SH2 domain containing)
- IL10RA (interleukin 10 receptor subunit alpha)
- IL12RB1 (interleukin 12 receptor subunit beta 1)
- IL23R (interleukin 23 receptor)
- IL2RA (interleukin 2 receptor subunit alpha)
- IL2RG (interleukin 2 receptor subunit gamma)
- IL6 (interleukin 6)
- IRF1 (interferon regulatory factor 1)
- IRF5 (interferon regulatory factor 5)
- IRGM (immunity related GTPase M)
- ITGAL (integrin subunit alpha L)
- ITGAM (integrin subunit alpha M)
- ITGB2 (integrin subunit beta 2)
- ITGB7 (integrin subunit beta 7)
- JAML (junction adhesion molecule like)
- LAT2 (linker for activation of T cells family member 2)
- LCP1 (lymphocyte cytosolic protein 1)
- LCP2 (lymphocyte cytosolic protein 2)
- LTB (lymphotoxin beta)
- LY9 (lymphocyte antigen 9)
- MEI1 (meiotic double-stranded break formation protein 1)
- MYO1F (myosin IF)
- MYO1G (myosin IG)
- NCF1 (neutrophil cytosolic factor 1)
- NCF1B (neutrophil cytosolic factor 1B (pseudogene))
- NCF1C (neutrophil cytosolic factor 1C (pseudogene))
- NCF2 (neutrophil cytosolic factor 2)
- NCF4 (neutrophil cytosolic factor 4)
- NCKAP1L (NCK associated protein 1 like)
- NOD2 (nucleotide binding oligomerization domain containing 2)
- OSM (oncostatin M)
- P2RY10 (P2Y receptor family member 10)
- PARVG (parvin gamma)
- PATL2 (PAT1 homolog 2)
- PIK3R5 (phosphoinositide-3-kinase regulatory subunit 5)
- PLEK (pleckstrin)
- PSTPIP1 (proline-serine-threonine phosphatase interacting protein 1)
- PTPN2 (protein tyrosine phosphatase non-receptor type 2)
- PTPN22 (protein tyrosine phosphatase non-receptor type 22)
- PTPN6 (protein tyrosine phosphatase non-receptor type 6)
- PTPN7 (protein tyrosine phosphatase non-receptor type 7)
- PTPRC (protein tyrosine phosphatase receptor type C)
- RASSF5 (Ras association domain family member 5)
- RHOH (ras homolog family member H)
- S1PR4 (sphingosine-1-phosphate receptor 4)
- SAMSN1 (SAM domain, SH3 domain and nuclear localization signals 1)
- SASH3 (SAM and SH3 domain containing 3)
- SELL (selectin L)
- SLAMF1 (signaling lymphocytic activation molecule family member 1)
- SLAMF6 (SLAM family member 6)
- SLAMF7 (SLAM family member 7)
- SNX20 (sorting nexin 20)
- SP140 (SP140 nuclear body protein)
- TAGAP (T cell activation RhoGTPase activating protein)
- TASL (TLR adaptor interacting with endolysosomal SLC15A4)
- TIPE2 (TNF alpha induced protein 8 like 2)
- TMC8 (transmembrane channel like 8)
- TNF (tumor necrosis factor)
- TNFAIP8 (TNF alpha induced protein 8)
- TNFSF14 (TNF superfamily member 14)
- TNFSF8 (TNF superfamily member 8)
- TRAF3IP3 (TRAF3 interacting protein 3)
- VAV1 (vav guanine nucleotide exchange factor 1)
- VNN2 (vanin 2)
- WAS (WASP actin nucleation promoting factor)
- ZC3H12D (zinc finger CCCH-type containing 12D)
